familial hemophagocytic lymphohistiocytosis 2
Mus musculus, Rat Genome Database disease ontology annotations

A hemophagocytic lymphohistiocytosis that has material basis in an autosomal recessive mutation of the PRF1 gene on chromosome 10q22.1.

Identifier: DOID:0110922
Synonyms: FHL2; HLH2; HPLH2
Parent terms: is a autosomal recessive disease; is a Familial Hemophagocytic Lymphohistiocytoses
Evidence codes: IAGP association of genotype and phenotype; IEP expression pattern; IMP mutant phenotype; ISO sequence orthology

Genes annotated directly (4):
- Il1rl1 (interleukin 1 receptor-like 1): IEP PMID:26518437 | treatment, IMP PMID:26518437
- Il33 (interleukin 33): IEP PMID:26518437
- Prf1 (perforin 1 (pore forming protein)): IAGP from MouseDO; ISO from CTD; ISO from OMIM; 2 more
- Ranbp2 (RAN binding protein 2): ISO from ClinVar PMID:19118815
